# BL3388 (E2F1)

Organism: Homo sapiens
Source: Harmonizome dataset NURSA Protein Complexes
Set type: protein complex
Association: protein-protein complex associations by identification of protein in complex recovered using IP-MS
Measurement: protein complex by immuno-precipitation followed by mass spectrometry

Genes (189):
ACTG1, ACTL6A, AHCY, AHNAK, ALDOA, ANAPC1, ANAPC2, ANAPC4, ANAPC5, ANAPC7, ANP32E, APLP2, ARHGEF2, ATP5F1A, ATP5F1B, ATP6V1F, BCAS2, BPIFB1, BTF3, BUB3, CAPN2, CCT2, CCT4, CCT5, CCT6A,
CDC16, CDC23, CDC27, CLTC, CRBN, DBT, DCD, DDB1, DDX17, DDX21, DDX39A, DDX5, DHX15, DLAT, DLST, DSG1, DSP, DYNC1H1, E2F1, EEF1A1, EEF1A2, EEF1B2, EEF1G, EFTUD2, EIF3D,
EIF5A, ELF1, ENO1, EPRS1, EXOSC10, EXOSC2, EXOSC4, EXOSC7, FHL3, FLNA, FLNB, FUBP3, FZR1, GAPDH, GCN1, GPR39, GTF2I, H2AC14, H2BC10, HADHA, HDAC1, HDAC6, HDGF, HECTD4, HELB,
HNRNPK, HNRNPM, HNRNPU, HSD17B10, HSD17B4, HSP90AB1, HSPA1A, HSPA1B, HSPA2, HSPA5, HSPA6, HSPA8, HSPA9, HSPB1, HSPD1, IQGAP1, JUP, KARS1, KIF23, KPNB1, LACRT, LGALS1, LIG1, LMNA, MATR3,
MDC1, MDH2, MKI67, MYH9, MYO18B, NDUFS2, NEK2, NES, NMNAT1, NPM1, NSD2, NUCLEOLIN, NUMA1, PANK4, PAXBP1, PC, PCBP2, PCMT1, PCYT2, PDHA1, PDHB, PDHX, PGAM5, PGK1, PKM,
POLR1C, PPIA, PRPF19, PSMA2, PSPC1, PUF60, RACGAP1, RAD21, RAD54B, RAVER1, RB1, RBBP4, RBBP7, RBM14, RBMX, RFC1, RFC4, RPL13, RPL14, RPL37A, RPL6, RPL7, RPL7A, RPL8, RPLP0,
RPS2, RPS3A, RPS4X, RPS8, RUVBL1, RUVBL2, SEPTIN2, SLC25A5, SMARCA5, SMARCB1, SMARCE1, SMC3, TAGLN2, TARDBP, TBC1D15, TBK1, TFDP1, TFDP3, TFIP11, TKT, TOP2A, TRIP13, TUBA1C, TUBA3E, TUBB,
TUBB2A, TUBB4B, TUBB6, TUBGCP6, UBA52, UBQLN1, UBQLN4, VIM, WDR5, WTAP, XRCC5, YBX1, YWHAQ, ZNF12
